# retinitis pigmentosa 91

Organism: Rattus norvegicus
Source: Rat Genome Database disease ontology annotations
Evidence codes: ISO sequence orthology

A retinitis pigmentosa characterized by night blindness and constriction of visual fields, with bone-spicule pigmentation, attenuation of retinal vessels, and optic disc pallor on funduscopy that has material basis in heterozygous mutation in the IMPG1 gene on chromosome 6q14.

Genes annotated directly (3):
- Abca4 (ATP binding cassette subfamily A member 4): ISO from ClinVar PMID:10958763; ISO PMID:18024811
- Crx (cone-rod homeobox): ISO from ClinVar PMID:22968130
- Impg1 (interphotoreceptor matrix proteoglycan 1): ISO from CTD; ISO from OMIM; ISO from ClinVar PMID:14691150

Identifier: DOID:0061106
Synonyms: BCAMD; benign concentric annular macular dystrophy; bull's eye maculopathy; Concentric Annular Macular Dystrophy; MCDCA; RP91
Parent terms: is a autosomal dominant disease; is a retinitis pigmentosa; is a macular degeneration
